Organism: Canis lupus familiaris
Source: Gene Ontology annotations
Aspect: cellular component
Evidence codes: IEA electronic annotation

Genes annotated directly (2):
- RELA (RELA proto-oncogene, NF-kB subunit): part of, IEA
- RPS3 (ribosomal protein S3): part of, IEA

Further genes annotated to more specific terms (1):
NFKB1

GO term: NF-kappaB complex
A protein complex that consists of a homo- or heterodimer of members of a family of structurally related proteins that contain a conserved N-terminal region called the Rel homology domain (RHD). In the nucleus, NF-kappaB complexes act as transcription factors. In unstimulated cells, NF-kappaB dimers are sequestered in the cytoplasm by IkappaB monomers; signals that induce NF-kappaB activity cause degradation of IkappaB, allowing NF-kappaB dimers to translocate to the nucleus and induce gene expression.
Identifier: GO:0071159
Parent terms: is a nuclear protein-containing complex
Child terms with annotated genes: NF-kappaB p50/p65 complex (2)
